Organism: Homo sapiens
Source: Harmonizome dataset COMPARTMENTS Text-mining Protein Localization Evidence Scores
Set type: cellular component
Association: protein-cellular component associations from automated text-mining of biomedical literature
Measurement: association by text-mining

Genes (134):
- CNTNAP1 (contactin associated protein 1)
- NFASC (neurofascin)
- MARCHF7 (membrane associated ring-CH-type finger 7)
- MAG (myelin associated glycoprotein)
- ACHE (acetylcholinesterase (Yt blood group))
- CNTN2 (contactin 2)
- KCNA2 (potassium voltage-gated channel subfamily A member 2)
- KCNA1 (potassium voltage-gated channel subfamily A member 1)
- ANK3 (ankyrin 3)
- DNAH8 (dynein axonemal heavy chain 8)
- ANK1 (ankyrin 1)
- AGAP2 (ArfGAP with GTPase domain, ankyrin repeat and PH domain 2)
- GLDN (gliomedin)
- PRX (periaxin)
- UGT8 (UDP glycosyltransferase 8)
- GPM6A (glycoprotein M6A)
- ST8SIA2 (ST8 alpha-N-acetyl-neuraminide alpha-2,8-sialyltransferase 2)
- MBP (myelin basic protein)
- NRCAM (neuronal cell adhesion molecule)
- TPRKB (TP53RK binding protein)
- SYP (synaptophysin)
- DCP1B (decapping mRNA 1B)
- KCNAB2 (potassium voltage-gated channel subfamily A regulatory beta subunit 2)
- NTN3 (netrin 3)
- TBC1D24 (TBC1 domain family member 24)
- WDFY1 (WD repeat and FYVE domain containing 1)
- NCAM1 (neural cell adhesion molecule 1)
- CADM2 (cell adhesion molecule 2)
- CDK20 (cyclin dependent kinase 20)
- ICAM5 (intercellular adhesion molecule 5)
- INCA1 (inhibitor of CDK, cyclin A1 interacting protein 1)
- NRG1 (neuregulin 1)
- ALS2 (alsin Rho guanine nucleotide exchange factor ALS2)
- SCN8A (sodium voltage-gated channel alpha subunit 8)
- CNTN4 (contactin 4)
- ANK2 (ankyrin 2)
- TRPV1 (transient receptor potential cation channel subfamily V member 1)
- CADM4 (cell adhesion molecule 4)
- SPTBN4 (spectrin beta, non-erythrocytic 4)
- BCHE (butyrylcholinesterase)
- KCNC1 (potassium voltage-gated channel subfamily C member 1)
- GJB1 (gap junction protein beta 1)
- DACT2 (dishevelled binding antagonist of beta catenin 2)
- NT5E (5'-nucleotidase ecto)
- KCNA5 (potassium voltage-gated channel subfamily A member 5)
- PLA2G1B (phospholipase A2 group IB)
- CALCA (calcitonin related polypeptide alpha)
- SCN10A (sodium voltage-gated channel alpha subunit 10)
- OMG (oligodendrocyte myelin glycoprotein)
- MIR27B (microRNA 27b)
- EPB41 (erythrocyte membrane protein band 4.1)
- PCSK1N (proprotein convertase subtilisin/kexin type 1 inhibitor)
- NTNG2 (netrin G2)
- TAC1 (tachykinin precursor 1)
- ABCC11 (ATP binding cassette subfamily C member 11)
- GJC3 (gap junction protein gamma 3)
- L1CAM (L1 cell adhesion molecule)
- GAP43 (growth associated protein 43)
- GRIK2 (glutamate ionotropic receptor kainate type subunit 2)
- KCNC2 (potassium voltage-gated channel subfamily C member 2)
- NALF2 (NALCN channel auxiliary factor 2)
- SOD1 (superoxide dismutase 1)
- CCNF (cyclin F)
- CD1C (CD1c molecule)
- SYT2 (synaptotagmin 2)
- HCN3 (hyperpolarization activated cyclic nucleotide gated potassium channel 3)
- CLDN11 (claudin 11)
- P2RX1 (purinergic receptor P2X 1)
- ATP11A (ATPase phospholipid transporting 11A)
- B3GAT1 (beta-1,3-glucuronyltransferase 1)
- TNC (tenascin C)
- ERBB3 (erb-b2 receptor tyrosine kinase 3)
- CADM3 (cell adhesion molecule 3)
- PLIN4 (perilipin 4)
- TRPA1 (transient receptor potential cation channel subfamily A member 1)
- DHH (desert hedgehog signaling molecule)
- THY1 (Thy-1 cell surface antigen)
- LSAMP (limbic system associated membrane protein)
- MYO1D (myosin ID)
- SLC12A6 (solute carrier family 12 member 6)
- NGFR (nerve growth factor receptor)
- SHF (Src homology 2 domain containing F)
- CNTNAP2 (contactin associated protein 2)
- SCN3A (sodium voltage-gated channel alpha subunit 3)
- DOLK (dolichol kinase)
- SRSF9 (serine and arginine rich splicing factor 9)
- PNPLA2 (patatin like domain 2, triacylglycerol lipase)
- SYN1 (synapsin I)
- TIAL1 (TIA1 cytotoxic granule associated RNA binding protein like 1)
- MPZ (myelin protein zero)
- CALM3 (calmodulin 3)
- CALM2 (calmodulin 2)
- CALM1 (calmodulin 1)
- CNP (2',3'-cyclic nucleotide 3' phosphodiesterase)
- LPCAT3 (lysophosphatidylcholine acyltransferase 3)
- ALDH2 (aldehyde dehydrogenase 2 family member)
- NGF (nerve growth factor)
- STX1A (syntaxin 1A)
- GAN (gigaxonin)
- PMP22 (peripheral myelin protein 22)
- MAP1B (microtubule associated protein 1B)
- CACNA1A (calcium voltage-gated channel subunit alpha1 A)
- AKR1B1 (aldo-keto reductase family 1 member B)
- NTN1 (netrin 1)
- RTN4 (reticulon 4)
- USO1 (USO1 vesicle transport factor)
- NMNAT1 (nicotinamide nucleotide adenylyltransferase 1)
- PRSS21 (serine protease 21)
- NPS (neuropeptide S)
- CLMP (CXADR like cell adhesion molecule)
- ACOT7 (acyl-CoA thioesterase 7)
- CAPN2 (calpain 2)
- AP1M2 (adaptor related protein complex 1 subunit mu 2)
- AP2M1 (adaptor related protein complex 2 subunit mu 1)
- CKAP4 (cytoskeleton associated protein 4)
- CAND2 (cullin associated and neddylation dissociated 2 (putative))
- DCC (DCC netrin 1 receptor)
- ATXN2 (ataxin 2)
- EPB41L2 (erythrocyte membrane protein band 4.1 like 2)
- ACKR1 (atypical chemokine receptor 1 (Duffy blood group))
- B4GALNT1 (beta-1,4-N-acetyl-galactosaminyltransferase 1)
- CA2 (carbonic anhydrase 2)
- MAPT (microtubule associated protein tau)
- CDH2 (cadherin 2)
- DAG1 (dystroglycan 1)
- PNPLA6 (patatin like domain 6, lysophospholipase)
- VAMP2 (vesicle associated membrane protein 2)
- NDUFB11 (NADH:ubiquinone oxidoreductase subunit B11)
- VCAN (versican)
- ATP6AP1 (ATPase H+ transporting accessory protein 1)
- GRM1 (glutamate metabotropic receptor 1)
- SCARB2 (scavenger receptor class B member 2)
- CD36 (CD36 molecule (CD36 blood group))
- SCARB1 (scavenger receptor class B member 1)

Set: neuron projection membrane
The portion of the plasma membrane surrounding a neuron projection. (Gene Ontology, GO_0032589)
